# Muller cells, Eye

Organism: Mus musculus
Source: singleCellBase
Tissue: Eye

Markers, PMID 32620864 (3):
- Aqp4 (aquaporin 4)
- Clu (clusterin)
- Crb1 (crumbs family member 1, photoreceptor morphogenesis associated)

Subtypes: Muller glia cells
Papers: Comprehensive identification of mRNA isoforms reveals the diversity of neural cell-surface molecules with roles in retinal development and disease
